Letrozole toxicity ORPHA:529831
Homo sapiens, Enrichr library Orphanet Augmented 2021

Set type: genes associated with a disease
Resource: http://www.orphadata.org/

Genes (101):
APOA5, DAO, AGXT2, SLC22A7, FETUB, OR10J6P, APCS, SLCO1B1, BHMT, SERPINA7, CFHR2, KNG1, FCN2, CYP2A13, CFHR5, UGT2B4, ITIH1, ALDOB, DMGDH, AFM, SERPINC1, CYP4A22, CYP3A7, HABP2, CFHR4,
PON1, HPX, PLG, CP, AKR1C6P, LBP, F11, CYP2E1, C3P1, CCND2P1, DPYS, HSD17B13, CYP2B7P, ADH1C, UROC1, GSTA2, UGT2B27P, CYP2B6, DIO1, HPR, MTND4P20, CYP2A7, GYS2, GDF2, F13B,
LPA, MBL2, HP, HAO1, CYP2C8, SLC25A47, NAT8, F9, ACOT12, C8A, ADH1A, HRG, UGT1A4, CYP2A6, SRD5A2, C6, SERPINA11, ANGPTL3, GSTA1, C8B, CYP2C19, RTP3, SLC2A2, CYP3A4, HAO2,
SLC17A2, C9, CYP2C9, GBP7, SAA4, CRP, APOC4, UGT2B10, SLC22A10, F7, CYP2G1P, ITIH3, AKR1C4, FMO3, ORM2, ALB, ABCG8, GC, SLC10A1, SLC28A1, SMUG1P1, ITIH2, CYP4A11, UGT1A9, ABCB11,
TAT
